Organism: Rattus norvegicus
Source: Rat Genome Database Pathway Ontology annotations
Evidence codes: ISO sequence orthology

Genes annotated directly: ISO from SMPDB (4):
Cyp2c6 Cyp1a2 Cyp2d4 Cyp3a2

Pathway: clomipramine pharmacokinetics pathway
The pathway of processing - absorption, distribution, metabolism or elimination - of clomipramine. Genetic variations can result in changes in the availability of the drug.
Identifier: PW:0002386
Parent terms: is a clomipramine drug pathway
